GO term: basal dendrite
Species: Sus scrofa
Database: Gene Ontology annotations
Description: A dendrite that emerges near the basal pole of a neuron. In bipolar neurons, basal dendrites are either on the same side of the soma as the axon, or project toward the axon.
Identifier: GO:0097441
Synonyms: basilar dendrite
Parent terms: is a dendrite
Aspect: cellular component
Evidence codes: IEA electronic annotation

Genes annotated directly (1):
- SLC4A10 (solute carrier family 4 member 10): located in, IEA
